# absent masseter muscle

Organism: Mus musculus
Source: Mouse Genome Informatics, Mammalian Phenotype annotations of single-gene genotypes

absence of the masticatory muscle of posterior cheek

Genes whose perturbation gives this phenotype (1):
- Tbx1 (T-box 1): Tbx1<tm1Bem>/Tbx1<tm1Bem> PMID:15190012

Identifier: MP:0004236
Parent terms: is a abnormal masseter muscle morphology
